Organism: Rattus norvegicus
Source: miEAA, miRWalk GO mature

microRNAs (5):
- rno-miR-1-3p
- rno-miR-15b-5p
- rno-miR-16-5p
- rno-miR-221-3p
- rno-miR-222-3p

microRNA set: GO0048538 thymus development
